Organism: Homo sapiens
Source: Harmonizome dataset CTD Gene-Chemical Interactions
Set type: chemical
Association: gene-chemical associations by manual literature curation
Measurement: association by literature curation

Genes (15):
GNAS MAPK1 EGFR HBEGF ADRB1 MAPK3 ODC1 ADRB3 GRK2 SLC22A2 HTR2A ADRB2 REN ARRB1 ARRB2

Gene list: Alprenolol
Link: http://ctdbase.org/detail.go?type=chem&acc=D000526
